Organism: Homo sapiens
Source: DSigDB
Evidence: PubChem bioassay activity

Targets (4):
- ABCB1 (ATP binding cassette subfamily B member 1)
- CYP1A2 (cytochrome P450 family 1 subfamily A member 2)
- CYP2D6 (cytochrome P450 family 2 subfamily D member 6 (gene/pseudogene)): Potency 7.9433 uM
- EHMT2 (euchromatic histone lysine methyltransferase 2): Potency 2.8184 uM

Compound: diazoxide
